# Congenital hepatic fibrosis

Organism: Homo sapiens
Source: Enrichr library Rare Diseases AutoRIF ARCHS4 Predictions
Set type: genes associated with a disease
Resource: https://amp.pharm.mssm.edu/geneshot/

Genes (200):
ABCC1, ABCD1, ACIN1, ACTN1, ACTN4, ADAM15, ADAM9, AKT1, AKT1S1, ANAPC2, ANKRD52, ANO6, ANPEP, ANXA11, APH1A, ARHGEF11, ARHGEF16, ATP8B1, BCL3, BCL9L, BLTP2, CALR, CANT1, CAPN1, CAPN2,
CAPNS1, CAST, CD151, CDC42BPB, CENPB, CERS2, CHMP4B, CHPF2, CLDN23, CLPTM1, CLUH, CNOT12, COPG1, CORO1B, CTNNA1, CTNND1, CTSD, CTSZ, CYFIP1, DLST, DNM2, EHD4, EIF3B, EIF4G1, ELF4,
ENG, EPS8L2, ERF, ERGIC1, ESRRA, FAM120A, FLII, FLNA, FLNB, FURIN, GAA, GAK, GALNT2, GANAB, GCN1, GIPC1, GNA11, GNB2, GNG12, GNS, GPR107, GRINA, GRN, HDGF, HDLBP,
HNRNPUL1, IL13RA1, INF2, INPPL1, INTS1, IRAK1, ISY1-RAB43, ITGB1, ITGB5, KDM5C, KHNYN, KIAA2013, LAMB2, LAMC1, LAMP1, LASP1, LMNA, LRP1, LRP10, LRP5, LRRC59, MAFK, MAN2B1, MAPKAPK2, MGAT1,
MGAT4B, MINK1, MISP, MLEC, MMP14, MOGS, MVP, MYH9, MYO1C, MYO1D, MYO1E, MYO9B, MYOF, NACC1, NAGLU, NBL1, NCOR2, NDST1, NECTIN2, NFE2L1, NHSL3, NIBAN2, NOP9, NUCB1, OGFR,
P4HB, PACSIN2, PARP4, PCNX3, PHRF1, PIEZO1, PLCB3, PLXNB2, PLXND1, PNPLA6, PPARD, PTBP1, PVR, PXDC1, RAB1B, RAB35, RAB5C, RAD23B, RHOC, RNPEP, RPS6KA4, RRBP1, SBNO2, SCAF1, SDC4,
SDF4, SEC16A, SEC61A1, SELENOP, SEPTIN9, SERINC2, SHC1, SLC12A4, SLC16A3, SLC38A10, SLC39A7, SLC4A2, SMG5, SNX33, SNX9, SPSB1, SRC, ST14, STEAP3, SUPT6H, SURF4, SZRD1, TAOK2, TBC1D2B, TBC1D9B,
TFE3, TGOLN2, TICAM1, TJP2, TLN1, TM9SF3, TMBIM1, TMEM127, TMEM214, TMEM63B, TNFRSF1A, TNIP1, TNS3, TPD52L2, TPM4, TRAF7, TRIM25, TRIP10, TSPAN4, U2AF2, UBE2Z, UPF1, WDR1, ZC3H7B, ZDHHC5
